Set: iridocyclitis
Species: Homo sapiens
Database: Harmonizome dataset DISEASES Text-mining Gene-Disease Association Evidence Scores
Set type: disease
Association: gene-disease associations from automated text-mining of biomedical literature
Measurement: association by text-mining

Genes (57):
- NDEL1 (nudE neurodevelopment protein 1 like 1)
- CYP11B1 (cytochrome P450 family 11 subfamily B member 1)
- MRAP (melanocortin 2 receptor accessory protein)
- HLA-C (major histocompatibility complex, class I, C)
- MINK1 (misshapen like kinase 1)
- DEK (DEK proto-oncogene)
- C4B (complement C4B (Chido/Rodgers blood group))
- HLA-A (major histocompatibility complex, class I, A)
- HLA-DPB1 (major histocompatibility complex, class II, DP beta 1)
- HLA-B (major histocompatibility complex, class I, B)
- DSC1 (desmocollin 1)
- MFF (mitochondrial fission factor)
- PITPNM1 (phosphatidylinositol transfer protein membrane associated 1)
- SAG (S-antigen visual arrestin)
- SOCS5 (suppressor of cytokine signaling 5)
- HLA-DQA1 (major histocompatibility complex, class II, DQ alpha 1)
- MIF (macrophage migration inhibitory factor)
- TNFRSF1B (TNF receptor superfamily member 1B)
- PTGFR (prostaglandin F receptor)
- CRP (C-reactive protein)
- RBP3 (retinol binding protein 3)
- ACE (angiotensin I converting enzyme)
- LPIN1 (lipin 1)
- ACOT13 (acyl-CoA thioesterase 13)
- CTLA4 (cytotoxic T-lymphocyte associated protein 4)
- WDR11 (WD repeat domain 11)
- NDUFB9 (NADH:ubiquinone oxidoreductase subunit B9)
- B4GALNT2 (beta-1,4-N-acetyl-galactosaminyltransferase 2 (SID blood group))
- DHX9 (DExH-box helicase 9)
- PHB2 (prohibitin 2)
- HHAT (hedgehog acyltransferase)
- DYNLT1 (dynein light chain Tctex-type 1)
- OR10R2 (olfactory receptor family 10 subfamily R member 2)
- CA7 (carbonic anhydrase 7)
- CD4 (CD4 molecule)
- PDC (phosducin)
- TNFRSF21 (TNF receptor superfamily member 21)
- SRCIN1 (SRC kinase signaling inhibitor 1)
- TNFAIP3 (TNF alpha induced protein 3)
- USH2A (usherin)
- CA8 (carbonic anhydrase 8 (inactive))
- CD79A (CD79a molecule)
- LYZ (lysozyme)
- MLLT1 (MLLT1 super elongation complex subunit)
- PKD2 (polycystin 2, transient receptor potential cation channel)
- CISH (cytokine inducible SH2 containing protein)
- LTF (lactotransferrin)
- IVD (isovaleryl-CoA dehydrogenase)
- EPHA4 (EPH receptor A4)
- CCNE1 (cyclin E1)
- NDUFA5 (NADH:ubiquinone oxidoreductase subunit A5)
- HLA-E (major histocompatibility complex, class I, E)
- SOCS3 (suppressor of cytokine signaling 3)
- CD59 (CD59 molecule (CD59 blood group))
- MUC5B (mucin 5B, oligomeric mucus/gel-forming)
- APOH (apolipoprotein H)
- CD7 (CD7 molecule)
